Regulator: mmu-miR-24-2-5p
Species: Mus musculus
Database: RegNetwork

Targets (13):
Actr2 Akna Hnrnpu Mospd1 Mtss1 Ppp2r5c Set Sgms1 Slitrk1 Snx25 Sowaha Stox2 Zic3
